# Cdc42 GTPase complex

Organism: Schizosaccharomyces pombe
Source: Gene Ontology annotations
Aspect: cellular component
Evidence codes: IPI physical interaction; TAS traceable author statement

A protein complex formed by the association of the small GTPase Cdc42 with additional proteins. In Schizosaccharomyces the complex contains the Cdc42, Ras1, Scd1, Scd2, andShk1 proteins, and functions in the Ras1-Scd GTPase signaling pathway.

Genes annotated directly (6):
- cdc42 (Rho family GTPase Cdc42): part of, IPI with shk1 PMID:8943016
- ras1 (GTPase Ras1): part of, TAS PMID:10567532
- scd1 (RhoGEF Scd1): part of, TAS PMID:10567532
- scd2 (Cdc42 GTPase complex scaffold subunit Scd2): part of, TAS PMID:10567532
- shk1 (PAK-like kinase Shk1): part of, IPI with cdc42 PMID:8943016
- skb1 (protein arginine N-methyltransferase Skb1): part of, IPI with shk1 PMID:8943016

Identifier: GO:0071521
Synonyms: Ras1-Scd1-Scd2-Cdc42-Shk1 complex
Parent terms: is a intracellular protein-containing complex; is a GTPase complex
